# response to UV-C

Organism: Homo sapiens
Source: Harmonizome dataset GO Biological Process Annotations 2025
Set type: biological process
Association: gene-biological process associations from curated gene annotations
Measurement: association by literature curation

Any process that results in a change in state or activity of a cell or an organism (in terms of movement, secretion, enzyme production, gene expression, etc.) as a result of a UV-C radiation stimulus. UV-C radiation (UV-C light) spans the wavelengths 100 to 290 nm. (Gene Ontology, GO_0010225)

Genes (7):
YY1 BCL3 ERCC5 WRN MAP3K4 DCUN1D3 POLH

Link: http://amigo.geneontology.org/amigo/term/GO:0010225
